# Zfp469 (zinc finger protein 469)

Organism: Mus musculus
Source: DoRothEA, low-confidence levels D and E
Confidence scale: A (highest, curated) to E (lowest, predicted from motifs or co-expression)

Confidence E, positive mode of regulation (513):
1700003E16Rik 5730409E04Rik 6430548M08Rik Abcc1 Abcc3 Abracl Adam12 Adamts2 Adamts7 Adap2 Adcy7 Adgra2 Adgrb2 Adgre5 Adgrl1 Agrn AI467606 Aif1 Aldh1a3 Aldh1l2 Alox5 Ampd2 Angptl2 Anxa5 Apba2
Apobr Arap1 Arhgap23 Arhgap30 Arhgap31 Arhgap4 Arhgap45 Arhgdib Arpc1b Arpc2 Arsb Arsi Atp8b2 Atrn B3galt6 B3gnt7 B4galt2 Bahcc1 Bend6 Bmp6 Btbd19 C1qa C1qb C1qc C1ra
C1rb C2 C3ar1 Cant1 Card9 Cbx6 Ccdc136 Ccdc80 Ccdc89 Ccin Ccl3 Ccn4 Ccr1 Ccr1l1 Ccr5 Cd14 Cd163 Cd180 Cd209a Cd209b Cd209c Cd209d Cd209e Cd248 Cd276
Cd300c Cd300c2 Cd33 Cd53 Cd93 Cdh11 Cdkn1b Cdr2l Cercam Cfl1 Chpf2 Chpt1 Chst11 Chst2 Cilp2 Ckap4 Clcf1 Clec10a Clec11a Cmklr1 Cmtm7 Col15a1 Col1a1 Col1a2 Col3a1
Col4a1 Col4a2 Col5a1 Col5a2 Col6a1 Col6a2 Col6a3 Col8a2 Coro1a Cotl1 Cpxm1 Cr1l Crabp2 Creb3l1 Csf1r Cthrc1 Ctsb Ctsc Ctsz Ctxn1 Cxcl16 Cxcr3 Cyba Cybb Cyfip1
Cyth4 D17H6S53E Dab2ip Dagla Dbn1 Dchs1 Dctd Dhx37 Dkk3 Dnmt1 Dock2 Dok1 Dok2 Dok3 Dok5 E2f3 Elf4 Elfn1 Emilin1 Emilin2 Emp3 Enc1 Entpd7 Ephb2 Ercc2
Etv5 F2r Faap100 Fam114a1 Fam20c Fam43b Fam78a Fap Fat1 Fblim1 Fbn1 Fbxo41 Fcer1g Fcgr2b Fcgr3 Fermt3 Fgd5 Ficd Fjx1 Fkbp10 Fkbp11 Fmnl1 Fn1 Fndc1 Fndc10
Fndc4 Folr2 Fpr-rs3 Fpr-rs4 Fpr-rs6 Fpr-rs7 Fscn1 Fstl1 Fuca2 Fut4 Gabarapl1 Galnt10 Galnt2 Galnt2l Garem2 Gas7 Gdf6 Gfra2 Gkap1 Glb1 Gli2 Glipr1 Glipr2 Gmip Gna12
Gna15 Golm1 Gpc1 Gpr161 Gprin1 Gpsm3 Gpx1 Gpx7 Gpx8 Grb2 Grin2d Gtse1 Hcfc1 Hck Hcst Heatr3 Helz2 Hhipl1 Hk3 Hmox1 Homer3 Hs3st1 Htra1 Igfbp4 Ikbke
Il10ra Il11 Il17ra Il27ra Irak1 Irf8 Islr Itgam Itgb2 Itgb5 Itpripl2 Kcnab2 Kcnab3 Kcnq1 Kdelr3 Kif21b Kif26a Kif26b Kirrel1 Kremen2 Lair1 Lancl2 Laptm5 Lasp1 Lcp2
Lfng Lgals2 Lhfpl2 Limd2 Limk1 Loxl1 Loxl2 Loxl3 Lrfn4 Lrp1 Lrrc25 Lxn Ly6e Lyn Mafb Magel2 Man2b1 Map1s Mdfi Meltf Mex3a Mfap2 Mfng Mgat2 Mgat3
Mgl2 Micall2 Minar1 Mmp19 Mpeg1 Mpzl1 Mrc1 Mrc2 Ms4a4a Ms4a6b Ms4a6c Ms4a6d Msantd3 Msr1 Myd88 Myo1f Myo7a Myo9b Ncf4 Nckap1l Ndst1 Necab2 Nek6 Nf2 Nfam1
Ngfr Nid2 Nlrp3 Nrp2 Nrros Nrsn2 Nudt1 Olfml3 Orai2 P2ry6 P3h4 P4ha3 Pald1 Paqr4 Parvg Pbk Pcca Pcdhgc3 Pcolce Pde6b Pdgfrb Pfas Pfpl Pheta2 Piezo1
Piezo2 Pigt Pimreg Pkm Plaat1 Plaur Plb1 Plbd2 Plcb2 Pld3 Plec Plek Plekhg2 Plekho2 Plppr3 Pltp Plxna1 Plxnd1 Pofut1 Pofut4 Pou2f2 Ppib Ppm1f Prdx4 Prex1
Psap Psmb10 Ptafr Ptger2 Ptgfrn Ptgis Ptgs1 Ptk7 Ptpn7 Ptpre Ptprj Pxdn Pycard Pycr1 Qsox1 Rab11fip5 Rab42 Rac2 Rai1 Rap2b Rasgrp4 Rasl11b Rassf2 Rcn3 Rflna
Rfx8 Rin1 Ror2 Rrp1b Rtl6 Runx1 S1pr2 Samd14 Samsn1 Sarnp Sash3 Scamp4 Scara3 Scg2 Sdc3 Sec14l2 Sec61a1 Selenon Selplg Septin9 Sfxn5 Sgms2 Sh2b3 Sh3bp1 Sh3pxd2b
Sh3rf3 Shank1 Shc3 Shcbp1 Shisal1 Siglec1 Siglece Siglecf Siglecg Siglech Sirpa Sirpb1a Sirpb1b Sirpb1c Slc15a3 Slc16a6 Slc17a9 Slc29a4 Slc2a10 Slc2a6 Slc35b2 Slc35b4 Slc35e4 Slc38a7 Slc9d1
Smpd1 Snx8 Sparc Spi1 Spon1 Srm Srpx2 St3gal2 Stab1 Stk10 Stoml1 Sumo3 Susd1 Susd3 Syt12 Tafa5 Tbc1d10c Tbc1d16 Tbxas1 Tet3 Tgfb1 Tgfbi Tgfbrap1 Thbs2 Themis2
Thy1 Timp1 Tlcd3a Tlnrd1 Tlr1 Tlr8 Tmc6 Tmed9 Tmem106a Tmem132a Tmem185b Tmem229b Tmem256 Tnc Tnfaip2 Tnfaip8l2 Tnfrsf11a Tnfrsf1b Tor4a Tpbg Tpbgl Traf3 Tram2 Trio Trp53i11
Trpm2 Trpv2 Trpv4 Ttyh3 Tuba1a Tuba1b Tuba1c Tubb3 Tubb6 Txndc5 Tyrobp Uchl1 Ucn2 Uhrf1 Unc5b Vav1 Vav2 Vdr Vps18 Vsig4 Washc5 Wdfy4 Wdr81 Wt1 Xxylt1
Yipf5 Zbtb42 Zbtb47 Zc3h7b Zdhhc24 Zfp319 Zfp512b Zfp668 Zfp853 Zfp956 Zfy1 Zfy2 Zmynd15
